DENND5A (Homo sapiens): relations recorded in MSigDB transcription factor motif sets

DENND5A has its expression controlled by ATF2; ATF6; CREB1; FOXF2; JUN; MAZ; NFE2L1; NRF1; PAX4; XBP1.